Relations of Homo sapiens DSCAML1 in MSigDB transcription factor motif sets, through Pathway Commons

DSCAML1 has its expression controlled by ELK1; HIF1A; MYOD1; NF1; TCF3; TEF; TFAP2A; TFAP2C; TP53; VSX1; ZBTB14; ZEB1; ZHX2.